Compound: VERAPAMIL
Species: Homo sapiens
Database: DSigDB
Evidence: ChEMBL activity

Targets (2):
- ABCB1 (ATP binding cassette subfamily B member 1)
- ABCC1 (ATP binding cassette subfamily C member 1 (ABCC1 blood group))
